GO term: kinetochore
Organism: Homo sapiens
Source: Gene Ontology annotations
Aspect: cellular component
Evidence codes: IBA biological aspect of ancestor; IDA direct assay; IEA electronic annotation; IMP mutant phenotype; IPI physical interaction; ISS sequence or structural similarity; NAS non-traceable author statement; TAS traceable author statement
A multisubunit complex that is located at the centromeric region of DNA and provides an attachment point for the spindle microtubules.
Identifier: GO:0000776
Synonyms: condensed chromosome kinetochore; condensed nuclear chromosome kinetochore
Parent terms: is a intracellular membraneless organelle; is a supramolecular complex; part of condensed chromosome, centromeric region
Child terms with annotated genes: inner kinetochore (17); outer kinetochore (20); RZZ complex (3)

Genes annotated directly (125):
- BUB1B (BUB1 mitotic checkpoint serine/threonine kinase B): colocalizes with, IDA PMID:12925705; IDA PMID:17363900 | is active in, IBA | located in, IDA PMID:17227893; IDA PMID:19465021; IDA PMID:20220147; IDA PMID:22331848; 3 more
- NUP107 (nucleoporin 107): colocalizes with, IDA PMID:17363900
- AURKB (aurora kinase B): is active in, IDA PMID:26829474; IBA | part of, IDA PMID:22024163
- SMARCC1 (SWI/SNF related BAF chromatin remodeling complex subunit C1): located in, NAS PMID:11078522
- KIF2C (kinesin family member 2C): colocalizes with, IDA PMID:14960279 | located in, IDA PMID:23891108
- CKAP5 (cytoskeleton associated protein 5): is active in, IBA | located in, IDA PMID:25596274
- TEX14 (testis expressed 14, intercellular bridge forming factor): is active in, IBA | located in, ISS; IEA
- BIRC5 (baculoviral IAP repeat containing 5): is active in, IBA | located in, IDA PMID:15665297
- NUP160 (nucleoporin 160): colocalizes with, IDA PMID:15146057
- CHMP2B (charged multivesicular body protein 2B): located in, IDA PMID:26040712; IEA
- CHMP1B (charged multivesicular body protein 1B): located in, IDA PMID:26040712; IEA
- PHF2 (PHD finger protein 2): located in, IDA PMID:20813266
- NUP43 (nucleoporin 43): colocalizes with, IDA PMID:15146057
- KIF22 (kinesin family member 22): located in, TAS PMID:8599929
- BUB3 (BUB3 mitotic checkpoint protein): is active in, IBA | located in, IDA PMID:9660858; IEA
- PSEN1 (presenilin 1): located in, IDA PMID:9298903; IEA
- KAT5 (lysine acetyltransferase 5): located in, IDA PMID:26829474
- CENPE (centromere protein E): located in, IDA PMID:11682612; IDA PMID:12925705; IDA PMID:25395579; IDA PMID:25918224; 2 more
- PSEN2 (presenilin 2): located in, IDA PMID:9298903; IEA
- KNL1: located in, IDA PMID:15371340; IDA PMID:19893618; NAS PMID:21633384; NAS PMID:23418356; 1 more
- ARID2 (AT-rich interaction domain 2): located in, NAS PMID:11078522
- HJURP (Holliday junction recognition protein): located in, IDA PMID:19410545
- MAD2L1 (mitotic arrest deficient 2 like 1): colocalizes with, IDA PMID:17363900; IDA PMID:19468067 | is active in, IBA | located in, IDA PMID:19229290; IDA PMID:20133940; IDA PMID:8824189; IEA
- SMARCD1 (SWI/SNF related BAF chromatin remodeling complex subunit D1): located in, NAS PMID:11078522
- ACTL6A (actin like 6A): located in, NAS PMID:11078522
- SMARCB1 (SWI/SNF related BAF chromatin remodeling complex subunit B1): located in, NAS PMID:11078522
- SMARCC2 (SWI/SNF related BAF chromatin remodeling complex subunit C2): located in, NAS PMID:11078522
- MTBP (MDM2 binding protein): is active in, IBA | located in, IDA PMID:21274008; IEA
- RASSF2 (Ras association domain family member 2): located in, IDA PMID:20813266
- NSL1: located in, IDA PMID:15371340; NAS PMID:21633384; NAS PMID:23418356; IEA
- CHMP3 (charged multivesicular body protein 3): located in, IDA PMID:26040712; IEA
- TTK (TTK protein kinase): is active in, IBA | located in, IEA
- SKA2: located in, IPI PMID:21633384
- PAFAH1B1 (platelet activating factor acetylhydrolase 1b regulatory subunit 1): is active in, IBA | located in, IDA PMID:11056532; IDA PMID:11889140; IDA PMID:11940666
- CDT1 (chromatin licensing and DNA replication factor 1): located in, IDA (exists during mitotic prometaphase) PMID:22581055
- MAD1L1 (mitotic arrest deficient 1 like 1): colocalizes with, IDA PMID:17363900; IDA PMID:22351768 | is active in, IBA | located in, IDA PMID:20133940; IDA PMID:22493223; IEA
- NUP98 (nucleoporin 98 and 96 precursor): colocalizes with, IDA PMID:15146057
- DSN1: located in, IDA; IDA PMID:15371340; NAS PMID:21633384; NAS PMID:23418356; 1 more
- LRWD1 (leucine rich repeats and WD repeat domain containing 1): located in, IDA PMID:20813266
- HSF1 (heat shock transcription factor 1): located in, IDA PMID:18794143
- SEC13 (SEC13 homolog, nuclear pore and COPII component): colocalizes with, IDA PMID:15146057
- KNSTRN: is active in, IBA | located in, IDA PMID:21402792; IEA
- HNRNPU (heterogeneous nuclear ribonucleoprotein U): located in, IDA PMID:21242313
- NEK2 (NIMA related kinase 2): colocalizes with, IDA PMID:17621308 | located in, IDA PMID:14978040
- DYNC1I1 (dynein cytoplasmic 1 intermediate chain 1): located in, IDA PMID:19229290
- PBRM1 (polybromo 1): located in, NAS PMID:11078522
- PHF10 (PHD finger protein 10): located in, NAS PMID:11078522
- SMARCD2 (SWI/SNF related BAF chromatin remodeling complex subunit D2): located in, NAS PMID:11078522
- MEAF6 (MYST/Esa1 associated factor 6): located in, IDA PMID:20813266
- CENPW (centromere protein W): is active in, IBA | located in, IDA PMID:21695110
- CENPV (centromere protein V): is active in, IBA | located in, IDA PMID:18772885
- MTCL1 (microtubule crosslinking factor 1): located in, IDA PMID:33587225
- NDEL1 (nudE neurodevelopment protein 1 like 1): is active in, IBA | located in, IDA PMID:17600710
- DYNC1LI1 (dynein cytoplasmic 1 light intermediate chain 1): is active in, IBA | located in, IDA PMID:19229290
- CENPC (centromere protein C): is active in, IBA | located in, IDA; TAS PMID:1339310; IDA PMID:21529714; IEA
- CENPH (centromere protein H): is active in, IBA | located in, IDA PMID:11092768; NAS PMID:11092768; IMP PMID:20212317; IEA
- PRP4K (pre-mRNA processing factor kinase PRP4K): located in, IDA PMID:17998396
- DCTN1 (dynactin subunit 1): is active in, IBA | located in, IDA PMID:19468067; IDA PMID:23027904
- ZWINT: is active in, IBA | located in, IDA PMID:11682612; IDA PMID:15485811; NAS PMID:21633384; NAS PMID:23418356; 1 more
- PLK1 (polo like kinase 1): is active in, IBA | located in, IDA PMID:17617734; IDA PMID:18477460; IDA PMID:18615013; IDA PMID:21041660; 4 more
- SPOUT1 (SPOUT domain containing methyltransferase 1): is active in, IBA | located in, IDA PMID:25657325
- BRD7 (bromodomain containing 7): located in, NAS PMID:11078522
- INCENP (inner centromere protein): is active in, IBA | located in, IDA; IDA PMID:16760428
- ZNF276 (zinc finger protein 276): located in, IDA PMID:20813266
- CHMP4A (charged multivesicular body protein 4A): located in, IDA PMID:26040712; IEA
- DYNC1LI2 (dynein cytoplasmic 1 light intermediate chain 2): is active in, IBA | located in, IEA
- CHMP2A (charged multivesicular body protein 2A): located in, IDA PMID:26040712; IEA
- PPP1R12A (protein phosphatase 1 regulatory subunit 12A): located in, IDA PMID:18477460
- SKA3: is active in, IBA | located in, IDA PMID:20813266; IPI PMID:21633384
- DCTN2 (dynactin subunit 2): located in, IDA PMID:8647893
- DYNLL1 (dynein light chain LC8-type 1): located in, IDA PMID:20133940
- SMC1A (structural maintenance of chromosomes 1A): located in, IDA PMID:11682612; IDA PMID:12199140
- SMARCA4 (SWI/SNF related BAF chromatin remodeling complex subunit ATPase 4): located in, NAS PMID:11078522
- SEH1L (SEH1 like nucleoporin): colocalizes with, IDA PMID:15146057; IDA PMID:17363900
- ACTB (actin beta): located in, NAS PMID:11078522
- RANGAP1 (Ran GTPase activating protein 1): colocalizes with, IDA PMID:17363900
- ZNF207 (zinc finger protein 207): is active in, IBA | located in, IMP PMID:24462186; IDA PMID:24462187
- CHMP7 (charged multivesicular body protein 7): located in, IDA PMID:26040712; IEA
- CHMP6 (charged multivesicular body protein 6): located in, IDA PMID:26040712; IEA
- ZW10: located in, IDA PMID:11682612; IDA PMID:15485811; IDA PMID:15824131; IDA PMID:19229290; 1 more
- XPO1 (exportin 1): located in, IDA PMID:17363900
- CHMP4B (charged multivesicular body protein 4B): located in, IDA PMID:26040712; IEA
- GTF2B (general transcription factor IIB): is active in, IEA
- NUP133 (nucleoporin 133): colocalizes with, IDA PMID:17098863
- ZWILCH: located in, IDA PMID:12686595; IDA PMID:15824131
- ACTL6B (actin like 6B): located in, NAS PMID:11078522
- NUP37 (nucleoporin 37): colocalizes with, IDA PMID:15146057
- SS18L1 (SS18L1 subunit of BAF chromatin remodeling complex): located in, IDA PMID:18331714
- NDC80: is active in, IDA PMID:23541922 | located in, IDA PMID:14699129; IDA PMID:15961401; IDA PMID:17363900; IDA PMID:19468067; 2 more
- CENPT (centromere protein T): located in, IDA PMID:21529714; IEA
- SPAG5 (sperm associated antigen 5): located in, IDA PMID:21402792; IDA PMID:27462074
- SMARCE1 (SWI/SNF related BAF chromatin remodeling complex subunit E1): located in, NAS PMID:11078522
- TPR (translocated promoter region, nuclear basket protein): located in, IDA PMID:20133940
- PMF1 (polyamine modulated factor 1): located in, IDA PMID:15371340; NAS PMID:21633384; NAS PMID:23418356
- CENPI (centromere protein I): located in, IDA PMID:20212317; IEA
- BUB1 (BUB1 mitotic checkpoint serine/threonine kinase): is active in, IBA | located in, IDA PMID:15020684; IDA PMID:16760428; IDA PMID:17227893; IDA PMID:19465021; 2 more
- SUMO3 (small ubiquitin like modifier 3): located in, TAS PMID:9119407
- CENPF (centromere protein F): located in, IDA PMID:17363900; IDA PMID:7542657; IDA PMID:9763420
- CHMP5 (charged multivesicular body protein 5): located in, IDA PMID:26040712; IEA
- CDC20 (cell division cycle 20): located in, ISS; IEA
- SGO1 (shugoshin 1): colocalizes with, IDA PMID:16582621; IDA PMID:17621308 | is active in, IBA | located in, IDA; IDA PMID:17617734; IDA PMID:18331714; IDA PMID:24157919; 1 more
- CHMP1A (charged multivesicular body protein 1A): located in, IDA PMID:26040712; IEA
- NUP85 (nucleoporin 85): colocalizes with, IDA PMID:15146057
- SPC24: located in, IDA PMID:15961401; NAS PMID:23418356
- CHAMP1 (chromosome alignment maintaining phosphoprotein 1): located in, IDA PMID:21063390
- CLASP2 (cytoplasmic linker associated protein 2): colocalizes with, IMP PMID:16866869
- SPC25: located in, IDA PMID:14699129; IDA PMID:15961401; NAS PMID:23418356
- APC (APC regulator of Wnt signaling pathway): located in, IDA PMID:11283619
- MIS12: located in, IDA PMID:15371340; NAS PMID:21633384; NAS PMID:23418356
- ANAPC16 (anaphase promoting complex subunit 16): is active in, IBA | located in, IDA PMID:20813266
- FIRRM (FIGNL1 interacting regulator of recombination and mitosis): located in, IDA PMID:34260926
- CHMP4C (charged multivesicular body protein 4C): located in, IDA PMID:26040712; IEA
- GPATCH11 (G-patch domain containing 11): is active in, IBA | located in, IDA PMID:20813266
- PINX1 (PIN2 (TERF1) interacting telomerase inhibitor 1): located in, IDA PMID:19393617
- CLASP1 (cytoplasmic linker associated protein 1): is active in, IBA | located in, IDA PMID:12837247
- SUGT1: located in, TAS PMID:10445024; IEA
- NDE1 (nudE neurodevelopment protein 1): is active in, IBA | located in, IDA PMID:17600710
- FBXO28 (F-box protein 28): located in, IDA PMID:20813266
- MEIKIN: located in, IEA; ISS
- NUF2: located in, IDA; IDA PMID:15961401; NAS PMID:23418356; IEA
- AHCTF1 (AT-hook containing transcription factor 1): colocalizes with, IDA PMID:17098863
- DYNLT3 (dynein light chain Tctex-type 3): colocalizes with, IDA PMID:17289665 | located in, IEA
- TRAPPC12 (trafficking protein particle complex subunit 12): located in, IDA PMID:25918224
- CLIP1 (CAP-Gly domain containing linker protein 1): located in, TAS PMID:15928712
- SKA1: located in, IPI PMID:21633384; IDA PMID:24413531

Genes annotated directly: is active in, IBA (13):
- AURKA (aurora kinase A)
- AURKC (aurora kinase C)
- CENPA (centromere protein A)
- FBXW11 (F-box and WD repeat domain containing 11)
- H3-3A (H3.3 histone A)
- H3-5 (H3.5 histone)
- H3-7 (H3.7 histone (putative))
- H3Y1 (H3.Y histone 1)
- H3Y2 (H3.Y histone 2)
- PLK2 (polo like kinase 2)
- PLK3 (polo like kinase 3)
- PLK5 (polo like kinase 5 (inactive))
- SGO2 (shugoshin 2)

Genes annotated directly: located in, IEA (11):
CHMP4BP1, DCTN4, SIN3A, KAT2B, REC8, KIF18A, CBX5, CENPO, TP53BP1, KAT8, WAPL

Shown not to apply (1):
- TPR : located in, IDA PMID:19273613

Complexes and other annotated entities (8):
- ESCRT-III complex: located in, IDA PMID:26040712
- Kinetochore KNL1 complex: located in, NAS PMID:21633384
- Kinetochore MIS12 complex: located in, NAS PMID:21633384
- Kinetochore SKA complex: located in, IPI PMID:21633384
- KMN complex: located in, NAS PMID:23418356
- Ndc80 complex: located in, IDA PMID:15961401
- Polybromo-associated SWI/SNF ATP-dependent chromatin remodeling complex, ACTL6A variant: located in, NAS PMID:11078522
- Polybromo-associated SWI/SNF ATP-dependent chromatin remodeling complex, ACTL6B variant: located in, NAS PMID:11078522

Further genes annotated to more specific terms (15):
CENPQ, CENPP, CENPS, ORC2, CENPN, BOD1, SPDL1, CENPM, CCNB1, KNTC1, CENPX, CENPL, CENPU, ITGB3BP, CENPK
